# bile acid transmembrane transporter activity

Organism: Sus scrofa
Source: Gene Ontology annotations
Aspect: molecular function
Evidence codes: IBA biological aspect of ancestor; IEA electronic annotation

Enables the transfer of bile acid from one side of a membrane to the other. Bile acids are any of a group of steroid carboxylic acids occurring in bile, where they are present as the sodium salts of their amides with glycine or taurine.

Genes annotated directly (5):
- ABCB11 (ATP binding cassette subfamily B member 11): enables, IEA
- SLCO1C1 (solute carrier organic anion transporter family member 1C1): enables, IBA
- SLC51B (SLC51 subunit beta): contributes to, IEA
- SLC51A (solute carrier family 51 member A): contributes to, IEA
- SLC10A1 (solute carrier family 10 member 1): enables, IEA

Further genes annotated to more specific terms (5):
- ABCC11 (ATP binding cassette subfamily C member 11)
- SLC10A2 (solute carrier family 10 member 2)
- SLC10A3 (solute carrier family 10 member 3)
- SLC10A4 (solute carrier family 10 member 4)
- SLC10A6 (solute carrier family 10 member 6)

Identifier: GO:0015125
Parent terms: is a carboxylic acid transmembrane transporter activity; is a lipid transmembrane transporter activity
Child terms with annotated genes: bile acid:sodium symporter activity (5); canalicular bile acid transmembrane transporter activity (1); ABC-type bile acid transporter activity (2)
